Organism: Homo sapiens
Source: miRecords validated targets

Validated targets (1):
- HSF2 (heat shock transcription factor 2): PMID 20724452

microRNA: hsa-mir-18
